γ-linolenate biosynthesis II (animals)
Mus musculus, MouseCyc, ConsensusPathDB

Genes (4):
- Slc27a2 (solute carrier family 27 (fatty acid transporter), member 2)
- Acsl3 (acyl-CoA synthetase long-chain family member 3)
- Fads1 (fatty acid desaturase 1)
- Acsbg2 (acyl-CoA synthetase bubblegum family member 2)
